Organism: Danio rerio
Source: FishEnrichr library Anatomy GeneRIF Predicted zscore
Set type: genes predicted for the term from their co-expression with genes already linked to it

Genes (15):
- dpysl3 (dihydropyrimidinase like 3)
- fabp7a (fatty acid binding protein 7, brain, a)
- fgfr2 (fibroblast growth factor receptor 2)
- lgr4 (leucine rich repeat containing G protein-coupled receptor 4)
- lhx9 (LIM homeobox 9)
- lrp5 (low density lipoprotein receptor-related protein 5)
- notch3 (notch receptor 3)
- npr2 (natriuretic peptide receptor 2)
- nr2f1a (nuclear receptor subfamily 2, group F, member 1a)
- slc6a5 (solute carrier family 6 member 5)
- slit2 (slit homolog 2 (Drosophila))
- spred2b (sprouty related EVH1 domain containing 2b)
- tcf7l2 (transcription factor 7 like 2)
- tgfb1a (transforming growth factor, beta 1a)
- zic3 (zic family member 3 heterotaxy 1 (odd-paired homolog, Drosophila))

Gene set: central zone olfactory bulb
